Set: endoribonuclease activity (GO:0004521)
Species: Caenorhabditis elegans
Database: WormEnrichr library Coexpression Predicted GO Molecular Function 2018
Set type: genes predicted for the term from their co-expression with genes already linked to it

Genes (85):
- pan-1 (P-granule-associated novel protein 1)
- cgt-1 (Ceramide glucosyltransferase 1)
- fut-1 (Alpha-(1,3)-fucosyltransferase fut-1)
- timm-23 (Mitochondrial import inner membrane translocase subunit TIM23)
- mak-2 (MAP kinase-activated protein kinase mak-2)
- nath-10 (RNA cytidine acetyltransferase)
- vps-34 (Phosphatidylinositol 3-kinase catalytic subunit type 3)
- slc-25A37 (Mitoferrin)
- riok-3 (Serine/threonine-protein kinase RIO3)
- prx-5 (TPR_REGION domain-containing protein)
- toe-1 (HEAT repeat-containing protein 1 homolog)
- sod-4 (Extracellular superoxide dismutase;Superoxide dismutase)
- mrps-11 (Ribosomal protein S11)
- cyk-3 (Ubiquitin carboxyl-terminal hydrolase cyk-3)
- vem-1 (Protein vem-1)
- gfm-1 (Elongation factor G, mitochondrial)
- vha-16 (V-type proton ATPase subunit)
- madd-2 (E3 ubiquitin-protein ligase TRIM9)
- cst-2 (Serine/threonine-protein kinase cst-1)
- Y52B11A.10 (MI domain-containing protein)
- nobh-1 (RNA-binding protein NOB1)
- gop-1 (Protein CLEC16A homolog)
- lgc-50 (Ligand-gated ion channel 50)
- fkb-8 (peptidylprolyl isomerase)
- tbc-11 (Rab GTPase-activating protein tbc-11)
- sek-1 (Dual specificity mitogen-activated protein kinase kinase sek-1)
- ZK1127.5 (putative RNA 3'-terminal phosphate cyclase-like protein)
- F08F8.7 (Ribulose-phosphate 3-epimerase)
- C25G4.2 (Esterase C25G4.2)
- E02H1.1 (putative dimethyladenosine transferase)
- fbxl-1 (F-box/LRR-repeat protein fbxl-1)
- cyc-2.1 (Cytochrome c 2.1)
- pmk-3 (Mitogen-activated protein kinase pmk-3;mitogen-activated protein kinase)
- Y67H2A.7 (Peptidase M3A/M3B catalytic domain-containing protein)
- gba-3 (Putative glucosylceramidase 3)
- mrp-1 (ABC-type glutathione-S-conjugate transporter)
- cpz-2 (cathepsin X)
- pef-1 (Serine/threonine-protein phosphatase with EF-hands pef-1)
- bmk-1 (Kinesin-like protein)
- inx-16 (Innexin-16)
- cps-6 (Endonuclease G, mitochondrial)
- twk-7 (TWiK family of potassium channels protein 7)
- alh-12 (Aldehyde dehydrogenase domain-containing protein)
- pgp-10 (P-GlycoProtein related)
- tag-151 (Pre-rRNA-processing protein TSR1 homolog)
- mrps-6 (Small ribosomal subunit protein bS6m)
- let-716 (rRNA biogenesis protein RRP5)
- iars-1 (Isoleucine--tRNA ligase, cytoplasmic)
- pezo-1 (Piezo-type mechanosensitive ion channel component 1)
- ztf-17 (Zinc finger transcription factor family protein 17)
- ppm-2 (putative protein phosphatase 2C T23F11.1)
- Y32F6A.4 (Amino acid transporter transmembrane domain-containing protein)
- vars-1 (valine--tRNA ligase)
- eif-3.G (Eukaryotic translation initiation factor 3 subunit G)
- egl-44 (TEA domain-containing protein;Transcription enhancer factor-like protein egl-44)
- Y43C5A.3 (FIP (Fungus-Induced Protein) Related)
- C38C3.4 (non-specific serine/threonine protein kinase)
- T20B3.1 (Choline/carnitine acyltransferase domain-containing protein)
- R07E3.1 (Papain family cysteine protease;Pept_C1 domain-containing protein)
- bre-2 (Beta-1,3-galactosyltransferase bre-2;Hexosyltransferase)
- elpc-3 (Elongator complex protein 3)
- smg-1 (Serine/threonine-protein kinase smg-1)
- inx-15 (Innexin)
- upb-1 (Beta-ureidopropionase)
- mtm-1 (Phosphatidylinositol-3,5-bisphosphate 3-phosphatase mtm-1)
- myrf-2 (Myelin regulatory factor homolog 2, N-terminal)
- ddb-1 (DNA damage-binding protein 1)
- arc-1 (E3 ubiquitin-protein ligase arc-1)
- lars-1 (Leucine--tRNA ligase)
- ubr-4 (UBR-type domain-containing protein)
- ace-2 (Carboxylic ester hydrolase)
- atgp-2 (Glycosyl hydrolase family 13 catalytic domain-containing protein)
- F46F11.1 (Inositol hexakisphosphate and diphosphoinositol-pentakisphosphate kinase)
- F44G4.1 (Brix domain-containing protein F44G4.1)
- ZC190.4 (SAM domain-containing protein)
- byn-1 (Cell adhesion protein byn-1)
- jmjc-1 (Bifunctional lysine-specific demethylase and histidyl-hydroxylase NO66)
- best-13 (Bestrophin homolog 13)
- tif-1A (RNA polymerase I-specific transcription initiation factor tif-1A)
- parn-1 (3'-5' exoribonuclease parn-1)
- phka-1 (Phosphorylase b kinase regulatory subunit;putative phosphorylase b kinase regulatory subunit alpha)
- fbxl-3 (Putative RNA-binding protein EEED8.10)
- rrf-2 (RNA-directed RNA polymerase)
- rbd-1 (RRM domain-containing protein)
- Y70G10A.3 (Solute carrier organic anion transporter family member)
